HOXA3 (homeobox A3)
Homo sapiens, ChEA3 tissue library, other lower GI

Content: genes co-expressed with the factor in samples of this tissue

Co-expressed genes (300):
GSTM5, ENHO, ASPHD1, RP11-231P20.6, TCF7L2, TMEM256-PLSCR3, EFS, F10, NIFK, RP11-89K11.1, FXYD1, MYL3, CDKN2C, LINC02572, ADISSP, FXYD6, NRXN2, FKBP7, PTN, AC027612.6, RAMP1, HAAO, HOXA10, RNF26, SERPINF1,
CCDC28B, PPP1R14A, POLR1H, GPX7, NACAD, WHR1, FBXO17, LY6E, CHIC2, ZC3HC1, GPR162, EBF1, SLC38A5, FAH, EMP3, HOXD11, PDLIM4, MRPL36, RASA4B, STMN3, FABP5, AGAP2, EBF4, GYPC, RAB3A,
ABHD8, TGFB1I1, SELENOM, CAVIN3, APOC1, PDLIM2, CDIP1, AVPI1, CARD9, COX7A1, B4GAT1, CLEC11A, HOXA6, ERICH6, POLR1E, IFI27L2, PLPP1, KLK8, RTL8C, SOX15, RP11-108M9.5, TMEM204, NKX6-2, SNHG32, RBP1,
HAND2, CNRIP1, SIX5, C1QTNF4, RARRES2, GLIPR2, MAGEH1, MAMSTR, PIANP, PRAF2, SALL2, SYNGR1, ACBD6, STAR, CORO6, ST6GALNAC4, PINLYP, WNT2, MAP7D3, KCNK4, RTL8B, P3H3, TCEAL1, ANXA2R, DEXI,
CSDC2, SMARCD3, TUBA3D, METAP1D, AARSD1, DNAJC12, NOB1, OLFML3, APOD, APBB1, NR2F1, NDN, LDOC1, THG1L, SLC15A3, RPS4XP16, ASMTL, GAL3ST4, HHIPL1, FAM86C2P, PLAC9, CCR10, PRSS21, BPIFA2, KIF26A,
TUBG2, GRHPR, RAB3IL1, REM1, FKBP11, AC007325.4, SNAP47, HVCN1, HOXA4, BRF2, RPRM, PRRT1, MAD2L2, SRRM3, VAMP5, TSPAN4, PEMT, MRPS6, NPM3, COPZ2, HIC1, TCEAL7, MRPS9, PDE4A, FBLN7,
ZNF581, LDB2, TLE4, DPH5, CATSPERZ, A1BG, PLEKHA4, RP11-195F19.5, OSBPL5, RPLP1, ISLR, TCEAL3, ANKRD13B, MIPEPP3, MAGED4B, NUBP2, PCBP3, CLEC3B, RPL24P4, CALHM2, WNT4, RBM4B, MYG1, COLEC11, CCDC86,
DTX1, CPZ, APOE, RAB34, HSPB2, PLCD1, OLFML1, PCDHGC3, AC012314.1, AC012314.2, AC012314.3, AC012314.4, AC012314.5, AC012314.6, STARD5, GSTM2, RIPOR1, LSM1, CDK4, AK1, TAFA5, CYP11A1, RUNX1T1, KCTD11, CFAP20,
RP11-196G11.1, AL589743.1, AP2A1, KLK3, ATP1B2, KCTD17, MID1IP1, TMEM59L, ECSIT, FXYD5, SOBP, KCNIP3, NLGN3, MEIS3, PAGE4, MISFA, GPBAR1, RAB24, S100A3, WFIKKN1, PACSIN3, C1orf54, CCDC184, NEFH, DAGLA,
POLR1F, BCAN, MYC, PSMF1, NLE1, SYT1, DAMA-236L13.20, OSR2, TMEM35B, EXOSC5, GSTA4, SCG5, R3HCC1, KLK6, RWDD1, EIF3F, CNTFR, PPIC, C14orf93, CMTM3, ZNF703, CAMLG, CTB-33G10.1, ZBTB46, SNAPC2,
LRRC37A11P, PTH1R, NCBP2AS2, FAM86C1P, MRPL32, C1QTNF1, ALKBH2, KCNJ8, MED27, CDC42EP2, DCTN3, LMCD1, RAB7B, PALM, GSTT2, LARP6, GSTM3, PROCR, CCDC85B, TP53TG3C, ZNF385A, C15orf61, RPL37A, RBMX2, EFEMP2,
RP11-452G18.2, ABT1, SLC2A8, FAM117A, HSD17B14, GPATCH3, TTLL1, RTN4R, TMEM35A, DEF8, NRSN2, RPL35, CUEDC2, SMO, GFM1, MAGED4, IGFBP6, RP11-80H18.3, RP11-1021N1.1, TUBB3, GPR153, TMEM198B, TMEM8B, PLEKHO1, NRG2
